Set: PMC9581296-Table 2.XLSX-down-geneId
Species: Homo sapiens
Database: Enrichr library Rummagene signatures
Study: PMC9581296
Set type: gene sets mined from supplementary tables of open-access papers
Resource: https://rummagene.com/

Labelled down (1293):
BRAF, HRH1, WEE2, SIM1, GLDC, KIAA0513, MAP3K9, PYGM, PNRC2, GNAQ, GGTA1, AVIL, TNK2, SETD4, NTN3, P3H2, EFCAB6, POU2F2, IDE, CHL1, ADAM19, CTBP2, NTMT2, TNFRSF11B, GRK3,
CDHR4, PPP1R2P1, S100A13, ARID5B, NEDD4L, KDELR2, RBFOX2, ATP6V1E2, TGFB2, ZFP36, GRAMD2A, CTSC, PRR5L, PPARG, JPH1, SEMA3C, PTX3, PCBP2, ASB11, IRAK1BP1, SYNPO2L, GPRASP1, CARNS1, FBXL2, SLPI,
TCHP, GATAD2A, CACNA1I, RASSF5, OMA1, MFAP4, DYRK1A, HOPX, EEF1A2, OTULINL, CYP21A1P, ASB1, BICRAL, NT5C1A, FBXO31, SETBP1, SLC29A3, EPN2, CYTIP, PDE7A, SNTB1, CATSPER3, GPD2, PWWP2B, LZTFL1,
LDHC, BLMH, PHOSPHO1, FZD2, SLC16A5, BCAR3, TMCO4, HIVEP1, GULP1, SPRYD7, RNF24, SNTA1, SMG6, ZCCHC4, GBP3, PKDCC, ZIC2, RFFL, CIITA, CELF2, RB1CC1, ZNRF1, ITM2B, TMEM53, APOD,
C1QA, MEIKIN, KCNJ12, GBP2, RABGGTB, MORC4, ANP32A, SAMD3, TBC1D4, LAD1, PDE7B, EML1, ZIC5, TBC1D25, SLC38A9, ELOVL5, KIAA1191, ZBTB7B, JAK1, DUSP6, NEDD1, NFIB, EGF, MSS51, GHDC,
WDR37, KLHL33, KCNJ15, RAPGEF2, RORA, TMPRSS4, NEK7, MYOM2, AFF1, TSSK4, NYX, FADD, PTK2, SRPRA, DNAL4, MAB21L1, EFNB2, TCF12, GALNT11, MBNL1, PTMS, EIF1AY, ARHGEF11, CSDE1, SOCS1,
PDP1, IQSEC1, GAL3ST3, GREB1L, CACNB1, GRAP2, ATP2A1, CDC42EP4, ACYP1, SEMA6A, LGI1, EPHB4, LGALS3BP, TMEM135, PTER, ZNF521, CAMK2G, MEN1, STAT3, DDAH1, TSPAN10, TYK2, SPAG11A, FGF6, FAM222A,
SCNN1B, GBP1, OLFML1, CX3CR1, SLC38A3, PSTPIP2, COL5A1, PRR7, STAT5B, EGLN2, MRPL39, CYRIA, PPP1R2, ACSM3, ANXA7, PMEPA1, PTP4A3, AHCYL1, RNF212, TMEM254, PM20D2, PLCB1, BMPR1B, ZNF821, PRKCQ,
CCDC167, GFOD1, HPN, GTF2H2C, SLC5A1, IPO13, ZNF704, SPRY3, DNAH6, DDX59, DCAF8, ARL2BP, DDX1, RPGR, ACTG1, NKX6-3, CLCN3, CMYA5, ATG4D, EVC, CHRND, DRC9, FBXO40, RALB, DAPK2,
CXCL12, MIDEAS, UBTD2, PODXL2, TPM1, MTCH1, CCDC71, PXDN, PXN, HOXA3, EDNRB, ACP4, CSGALNACT1, RGS7, AKIRIN1, MRPL34, SLC25A29, NOX4, ALAD, ADCY7, OPN4, NPLOC4, MON1A, CKM, ATRX,
NUAK2, SLC25A1, P2RY2, CCDC47, CNOT2, AMPD1, ARHGEF10L, PPCDC, CHRFAM7A, ARMC12, CASKIN1, ARL8B, GNG4, ARG2, CAMKK2, LDLRAD4, KLHDC7B, DDO, TLN2, FARP2, RHEB, DOK3, ZEB2, LAMB2, CAMTA1,
USP6, PIGZ, RPS6KA6, TAF9B, ZBTB8B, RTKN, DMTN, ASCL5, RLN2, NEK11, DERL3, GLT8D2, PHF21A, LDHD, CFLAR, TSPAN11, PSD3, RASGRP3, GAREM1, CASZ1, KMT5C, IL2RG, TCTN1, ZNF710, KDM4B,
TMBIM6, RPL3L, ARHGEF6, VPS37B, KCNS3, ENOX2, ZBTB38, CAVIN1, AXIN2, XYLT1, PPM1L, ANKRD44, ZNF414, CCDC160, DHRS3, IRAG1, LDLR, TRAF1, ZFHX3, RTL1, ZBP1, NUAK1, OXTR, RNF216, DCSTAMP,
TCEA3, GDNF, CHN2, PAK1, PCYOX1, TREH, MKRN2OS, WAPL, FAM107B, GRIPAP1, HDAC8, AKT2, DTNB, SPPL2A, MAGI2, SYNC, PRKCG, PLCL2, TAMALIN, DLG1, PPP2R2C, EEF1A1P5, ZC3H12C, SGF29, TECRL,
PLEKHA8P1, FKRP, ARID1A, PPP1R10, KDM3B, USP2, TCF4, PDE4A, RASSF6, TEAD1, RTL5, GTF2H2C_2, ERBB4, RIMS3, GREB1, TTLL6, KCNJ16, JADE1, SEL1L3, SUSD6, ZCCHC24, SH3RF2, RERE, RNF144B, PMVK,
SERINC2, IL13, RCL1, ASNS, LIMD2, TRIM16L, HOXD1, MPDZ, DENND1B, TRNAU1AP, ST7, ZNF532, ACOT6, BACE1, FEM1A, LYPD6B, NDUFS5, TPCN1, CDR2L, KCNK9, MEF2C, SMARCD3, PANX1, MCC, CTSF,
ST3GAL4, PLXNB2, CEACAM16, ISLR, UROD, MMP15, FERMT2, CD83, FOXP1, SUSD1, CAMK2B, BRWD1, RXRG, SERPINF1, F8A3, ABTB3, SPATS2, RASGEF1B, BAHCC1, AR, PLPP1, NR1D2, SIX1, HVCN1, RCN3,
TRMT10C, RAB3IL1, USF3, MAP3K4, SLC12A5, TECR, SQOR, SBK1, CD40, ASB14, PLA2G4A, CYSLTR2, ST14, ABR, RAD54L2, KDM2B, MYCT1, DENND2A, RAB21, RARG, CCDC8, MEGF11, PBX1, DNAJC6, NEK5,
CD248, PLEKHG1, PCBD1, ABCA3, HPCAL4, FMO1, ANO5, ANP32CP, ZBTB33, DGKE, TMEM242, PDGFC, UTRN, CASKIN2, FOLR2, ECHDC2, ZNF217, TENT5B, RPL13A, LGALSL, ASPH, ATP1B2, KIAA1217, MTFMT, SOWAHB,
TPX2, IL4I1, PALM2AKAP2, CRAT, TIPE1, SORD, TRMT10A, CPEB3, ANKS1B, SLC71A1, TPRG1, FREM1, MCRS1, ASAH2, TP63, SHISA2, GPRC5C, SH3D19, RFTN2, SBF2, GPD1, IRS1, WFIKKN1, CHI3L1, SLC16A3,
SIX4, ATP2B2, TMEM100, DDIT4, TAF8, PPM1J, WNT9A, IP6K3, SLC7A2, PITPNC1, RPS15, LIMCH1, LRRC8D, RAB2A, GCAT, KCNN1, TNIP1, COLQ, APOB, EML4, PDGFRL, GRM4, ARL4D, ASB12, HDAC5,
GABBR1, ANGPTL2, MYOZ1, DMD, ITGAM, SDC3, CMKLR2, IGF2BP2, DHRS7C, ZNF112, ADGRB1, BNIP3L, TRIO, SLC6A9, TXLNG, TLR5, SOX8, KY, BEND5, GALNT16, RFX7, TMCC2, DACT3, IFT38, DPYSL5,
SULT1A3, SLC43A2, TMED4, ACVR2B, CACNA1S, HCFC1, S100A16, SIGIRR, CD8A, CCNF, RNF185, MYBPC2, SH3BP5, RNASEH2A, SMAD7, PPP1R14C, SOX9, ATXN7, RPS6KA3, PRICKLE1, FLRT1, CNBP, TMOD1, MDK, KPNA6,
YWHAQ, SAV1, DDX50, MOBP, TAS2R4, USP45, SIAH1, CNPY3, ENOX1, NSMAF, UGGT1, SHISA3, CACHD1, DKK4, SEMA4D, GNA12, BCR, L3HYPDH, PRRG1, HMOX2, TMEM70, ENO3, TMEM220, USP9X, MARK1,
PPFIBP2, ABLIM3, FAM184B, SPOCD1, LECT2, ANKS3, PTCH2, MANBA, USP28, HS3ST5, CTNNA3, KAT6B, SMCO1, PSAT1, SWAP70, TAPT1, LIN7A, SUV39H1, PDHB, ALPK2, TNFAIP8, STON1, PGM1, CHAC1, TMEM11,
ROBO3, ARAP3, TNRC18, PTK2B, GARRE1, ERGIC1, TLCD3B, HS6ST1, SMYD1, CCM2, CRYL1, SYTL3, MGAT1, ARAF, CFAP221, CCDC28B, ATP23, CDH15, CBX5, KIAA1549L, FAM171A1, ACAT1, KCNA3, CD36, CREB3L2,
NFAT5, ADA, MICU3, CYP21A2, ALDOA, TCHHL1, CBFA2T3, SMAD1, FAIM, LAS1L, RALA, MLF1, PDE4D, MAK, PTGES, CAPN10, LMAN2L, LOXL2, TM2D1, UBE2B, CD276, ACSF2, ZNF148, MYBPH, COL6A5,
MYLK4, ADAMTSL1, LPAR1, MAST4, SLC25A42, TM2D3, SHKBP1, RAB7A, GSE1, HNRNPF, POLD4, CRY2, APC, LNX1, GRXCR2, NFATC4, SNAPC1, CCNDBP1, MTAP, TSTD1, TTC23L, PLA2G4E, SLC9A7, USP15, DPF3,
GPHB5, EEPD1, VDAC1, MTUS1, ZNF263, KCNIP2, SP2, PDGFRA, OAS2, GMPR, RAP1GAP2, RPS16, HADH, FIBIN, SLC6A20, MADD, ACVR1, HDHD5, LRRC8E, SLC16A9, MEOX1, NT5C3A, DEAF1, IGFBP5, DTX2,
ADCY2, SYCP2, ALDH3B1, EPHA5, SBNO2, STEAP1, NFYC, SPOP, NCK2, AK1, CRYBB3, CAPZB, FOXP3, SSTR3, MGAM, RRP36, CLASP2, MICAL3, HTRA1, SPECC1L, DCUN1D2, WDR64, PPP1R3B, GRB10, ADAM17,
PANK4, SYNM, ZNF831, NUDT3, FGD4, INPP5K, TIMP2, CLIP2, LAMA2, CPNE3, ZNF341, RAB17, PFKFB3, TNFSF13, SERPINB11, ZFP57, TNFSF13B, SLC4A7, SIL1, DISP1, CASQ1, DMBT1, ERCC6L2, STXBP4, DYNLT1,
PHKA1, LMOD3, ZBTB20, CAB39, TPD52L3, ATP8B1, SIX2, NPTX2, F8A2, ECHDC1, RABEP1, PDRG1, IKZF2, SMTN, CTSB, APAF1, TMPPE, CHD4, YTHDF1, GNPAT, RABGAP1L, PLPP4, THRA, SCN1B, CRAMP1,
JDP2, ECHDC3, NACC1, PPP3CA, MRPL4, TRDN, MYL1, GNAI2, COIL, INKA2, EHD1, CACNB2, ARL2, ADK, DNAJB5, EXOG, NAV3, ZC3H7A, CHST15, STK26, NFIL3, TOX, SLC45A4, SULT1A2, BDH1,
PLEKHH3, RBMS2, CDC42, PRKACA, RXRA, ABHD17C, ALDOC, TTYH3, CTTN, PRKAR1A, SH3RF3, USP54, BTBD2, ATP10B, ITIH2, PLD1, TSPO2, IFFO2, RUBCNL, SLC16A10, RABGGTA, ZNF444, BANF2, CHIC1, NOP9,
ZSCAN25, ZC3H11A, FGD2, DNAH5, GUCY2C, TFEB, LPAR2, UNC93B1, HTT, AGT, CUX1, EXT2, GPR52, FYCO1, TXN2, CHRNA1, ADCY6, ADCY8, ZMYM4, JMJD1C, LGI4, LY6G5C, PTPN3, PCYT1A, ST3GAL6,
RICTOR, HSBP1L1, HSPG2, FGF1, TTLL9, CEBPG, SORBS1, PGRMC1, CMBL, SGMS2, KAZN, BRICD5, ABCA4, GADL1, FSBP, PLCD4, CDC42EP3, YAF2, MED14, ARPC1A, MEF2D, PDK3, YTHDF3, TMEM216, GM2A,
MECP2, SETD5, SP7, RNF8, GTF2H2, AMHR2, ARHGEF2, KCNQ5, IL6ST, NCOR2, TSPAN14, ARFGAP1, CKAP5, HOXC6, PLCH2, GOLPH3L, ZNF205, LGALS2, CXXC1, FOXN3, LAPTM4A, RIMBP2, GNB5, MBOAT2, KLHL31,
GXYLT1, NAV2, CD99L2, ANGPT1, KLHL3, HK2, BAIAP2, SVIL, TNRC6B, CGN, KCTD6, KLHL28, B4GALNT2, DHRS7B, VWA3B, MYH4, GALM, NHERF2, NSD3, SALL2, SLFNL1, SPAG8, KDM6A, CXADR, ZNF750,
NOTCH3, PIK3R1, ASCC1, RAB11FIP4, KLHDC3, SLC16A2, PAF1, ERGIC3, ANKRD55, EEF1A1, SULT1A1, WNT5B, ZNF423, ENO4, SAMD7, SOBP, FOXK2, NMNAT1, SGCG, ZC3H4, CLDN25, MRLN, HOOK1, LFNG, GIGYF1,
TFDP2, TLE2, OAZ1, PPM1M, FAM178B, CAMK2A, HNRNPUL1, DKK2, LRRC27, CAMSAP2, GNPTAB, TCF3, APBB2, CXXC5, QDPR, TMED6, ARPP21, MAGEH1, PBX2, RARA, B3GNT5, THTPA, ATG7, ZNF397, FARP1,
PDIK1L, WBP1L, KCNJ9, FOXO3, AGFG2, PHF12, ZNF383, PAX3, MOSPD2, BCL9L, POC1B, SASH1, ATXN1, RGS8, RAB4B, PKN1, ARL11, TSC22D1, RAP1A, ZC3H11B, PKM, PPP1R1A, FOXP2, PPP1R2B, TAAR2,
NDUFC1, LRRTM2, NAA60, KLHDC8B, JARID2, ASXL2, TBC1D2, MPI, ZDHHC8, OMD, SMIM5, LCK, LDLRAD1, GALNT2, PIK3C2B, ACER3, RGN, ZNF496, FHL3, LOXHD1, USP32, MAGED1, UBQLN1, MTMR1, SMPDL3A,
STON1-GTF2A1L, ASAP1, TRAPPC6A, ZNF608, NFIX, ARHGAP24, NAA40, CHRNA7, PARD6B, MLIP, NEK6, WNT4, CACNG6, SLC25A30, ITGA7, THRB, UBE2O, SLC22A23, FILIP1L, SIPA1L1, FYN, SIX5, KCNK3, TNNI3, SLC9B2,
ASB15, MMP16, BFAR, STEAP1B, CXCR2, SULT1A4, CCDC81, HACD1, FOSL2, RASSF2, SETX, CAST, SLC41A3, OPRD1, SIRAL2, PON3, MMP14, ARL6IP1, TAAR5, GPCPD1, SLC25A34, RAC2, LMOD1, SPRYD3, ATL2,
FAM107A, KCNB1, NFATC3, SOS2, CACNA1H, PRKAR1B, TMEM94, FAM111A, AP3M2, TRMT2B, SYTL2, F10, NUMA1, ST3GAL2, KLF12, TSHZ3, SPAG11B, G0S2, LDHA, TRIM16, CACNA2D1, CTNNBIP1, ASTN2, SPOCK2, GAS7,
TP53, CREB3L4, TBX3, MAP2K6, AGBL3, TRAF3IP3, TMEM98, HSD11B1, MAPRE2, PXK, ZKSCAN2, HRC, CNGA2, LRMDA, TMEM219, NDRG4, SOX6, TNFRSF19, LRRK2, TOM1L2, PTPN12, MARCKS, FBP2, ZBTB17, FBXL4,
PPP2CB, ADNP, SMAD3, ZNF142, PLEKHA8, PVALB, FHIP1A, METTL25, WDFY4, ZNF462, IL4R, KCTD16, AP1S2, FNDC3B, SLC44A1, AMOT, PKN2, SLC12A6, PEBP4, MKNK2, HSPA12B, PRRC2B, ZFX, MCFD2, PIGA,
ARHGEF37, CNKSR3, RBPMS, VGLL3, GHR, VWF, RCSD1, OPLAH, PRRT2, OSBPL6, ARL6, TNFSF10, ALDH3A2, CCDC63, RGMB, CDK8, SCNM1, TMEM182, PDE4B, TANGO2, KCNJ18, MYLK2, SLC12A9, RGMA, TEDDM1,
GRAMD4, PAK4, DIPK1A, SDK2, CPPED1, MEIS2, CALD1, MYOZ3, MCCC1, THRSP, TCP11, CRHR2, KANK1, PFKFB1, GABRR1, CLMP, HIPK3, KLHL23, ZFYVE28, RNF150, EIF1AX, CTXN3, DNAJB6, LYN, TMEM150A,
SEMA5B, ARHGAP10, ASS1, P4HA3, TTC12, IGSF9B, FOLR3, EIF4EBP2, PLPPR2, DZIP1, IGSF1, C3, FUS, SNRPB, BNC2, SLC7A8, RGS9, XKR6, DYSF, SCN4B, ARF3, MIER2, CLSPN, ELF5, AFDN,
ELMO2, OSR2, SHANK3, PALMD, ACSL4, RLN1, LRATD1, SEMA6D, RFTN1, FLVCR2, PCDH20, GSN, SNX15, GGT5, GATD1, DUS1L, PPP6R3, AGMAT, F8A1, STEAP2, PDE9A, GPR183, TCP11L2, CLEC3B, MED26,
POPDC2, RRBP1, MYBPC1, LMO7, SCN4A, ATP13A3, MRTFA, SPZ1, FDXR, POU3F1, SYNE2, CLCN1, LY86, ANKRD28, EIF3B, TEKT1, FAM110B, BCAR1
